TG(18:2(9Z,12Z)/22:2(13Z,16Z)/22:5(7Z,10Z,13Z,16Z,19Z))
Homo sapiens, Harmonizome dataset HMDB Metabolites of Enzymes

Link: http://www.hmdb.ca/metabolites/HMDB52708
Set type: metabolite
Association: protein-metabolite associations by manual literature curation
Measurement: association by literature curation

Genes (34):
- LPL (lipoprotein lipase)
- MGLL (monoglyceride lipase)
- PNLIPRP2 (pancreatic lipase related protein 2 (gene/pseudogene))
- MOGAT3 (monoacylglycerol O-acyltransferase 3)
- CES1 (carboxylesterase 1)
- APOA4 (apolipoprotein A4)
- PNPLA3 (patatin like domain 3, 1-acylglycerol-3-phosphate O-acyltransferase)
- LIPF (lipase F, gastric type)
- CETP (cholesteryl ester transfer protein)
- APOA1 (apolipoprotein A1)
- CPT2 (carnitine palmitoyltransferase 2)
- SLC27A1 (solute carrier family 27 member 1)
- MTTP (microsomal triglyceride transfer protein)
- LIPA (lipase A, lysosomal acid type)
- LIPC (lipase C, hepatic type)
- PNLIP (pancreatic lipase)
- CPT1B (carnitine palmitoyltransferase 1B)
- MOGAT2 (monoacylglycerol O-acyltransferase 2)
- APOA5 (apolipoprotein A5)
- APOC3 (apolipoprotein C3)
- LIPG (lipase G, endothelial type)
- CPT1A (carnitine palmitoyltransferase 1A)
- DGAT2 (diacylglycerol O-acyltransferase 2)
- APOB (apolipoprotein B)
- CD36 (CD36 molecule (CD36 blood group))
- LIPE (lipase E, hormone sensitive type)
- PNLIPRP1 (pancreatic lipase related protein 1)
- CEL (carboxyl ester lipase)
- P4HB (prolyl 4-hydroxylase subunit beta)
- DGAT1 (diacylglycerol O-acyltransferase 1)
- PNPLA4 (patatin like domain 4, phospholipase and triacylglycerol lipase)
- APOE (apolipoprotein E)
- MOGAT1 (monoacylglycerol O-acyltransferase 1)
- PLB1 (phospholipase B1)
